# lateral nerve cord

Organism: Caenorhabditis elegans
Source: WormBase anatomy annotations

nerve cord positioned at the lateral flanks of the animal, consists of processes of the neuron classes BDU, CAN, PVD and ALA.

Genes expressed here (27):
- F37H8.5 (GILT-like protein F37H8.5): WBPaper00006525; WBPaper00038444
- gck-3 (Germinal center kinase 3): uncertain, WBPaper00030813
- kqt-1 (Potassium voltage-gated channel subfamily KQT member 5): uncertain, WBPaper00025059
- ins-22 (putative insulin-like peptide alpha-type 2): WBPaper00004623
- unc-32 (V-type proton ATPase 116 kDa subunit a 1): WBPaper00004601
- hlh-11 (Helix-loop-helix protein 11): WBPaper00035331
- klp-4 (Kinesin motor domain-containing protein): WBPaper00006525; WBPaper00041360
- unc-104 (Kinesin-like protein unc-104): WBPaper00004704 | enriched, WBPaper00029359
- T10B11.6 (Transmembrane protein 53): WBPaper00006525; WBPaper00038444
- aldo-1 (Fructose-bisphosphate aldolase 1): WBPaper00006525; WBPaper00038444 | enriched, WBPaper00029359
- fkh-9 (Forkhead transcription factor fkh-9): WBPaper00005730
- dmd-9 (DM domain-containing protein): WBPaper00029055
- amph-1 (Amphiphysin): uncertain, WBPaper00035466
- pcm-1 (Protein-L-isoaspartate O-methyltransferase): WBPaper00032321
- tba-1 (Tubulin alpha chain): WBPaper00002176 | partial, WBPaper00002176
- lis-1 (Lissencephaly-1 homolog): WBPaper00004895
- kqt-3 (Potassium voltage-gated channel subfamily KQT member 1): uncertain, WBPaper00025059
- madd-4 (Protein madd-4): WBPaper00065118
- syd-2 (Liprin-alpha): WBPaper00025084
- glb-1 (Globin-like protein): uncertain, WBPaper00032254
- dma-1 (LRRCT domain-containing protein): WBPaper00040470
- efn-4 (Ephrin-4): WBPaper00049274
- ubc-25 (Ubiquitin-conjugating enzyme E2 25): WBPaper00005882
- glb-18 (Globin domain-containing protein): WBPaper00006525; WBPaper00032254
- ins-1 (Insulin-like peptide INSL5): WBPaper00004623
- ins-4 (putative insulin-like peptide beta-type 1): WBPaper00004623
- unc-69 (Short coiled-coil protein;Short coiled-coil protein homolog): WBPaper00027646

Genes expressed here: WBPaper00006525 | enriched, WBPaper00029359 (20):
abts-1, arf-1, clp-1, eat-17, hex-1, let-92, mig-38, miz-1, nra-4, ntl-2.1, ppk-1, ppk-2, rsp-8, rund-1, snb-1, snt-4, stdh-1, T22D1.3, unc-57, vdac-1

Genes expressed here: WBPaper00006525 (23):
C29H12.2 ddx-17 F08G12.1 F33H2.3 ife-4 klp-20 M03E7.1 mec-12 mstr-1 nssp-7 pes-7 rab-1 slc-25A37 smo-1 spg-20 srab-12 srab-14 svh-5 sym-4 T05H10.1 ttyh-1 unc-116 Y102A11A.2

Genes expressed here: WBPaper00032254 (21):
- glb-10 (Globin domain-containing protein)
- glb-11 (GLoBin related)
- glb-13 (Globin-related protein glb-13)
- glb-17 (Globin domain-containing protein)
- glb-20 (GLOBIN domain-containing protein)
- glb-21 (Globin domain-containing protein)
- glb-22 (GLOBIN domain-containing protein;Globin domain-containing protein)
- glb-23 (Globin domain-containing protein)
- glb-24 (Globin domain-containing protein)
- glb-25 (Globin domain-containing protein)
- glb-27 (Globin domain-containing protein)
- glb-28 (Globin domain-containing protein)
- glb-29 (Globin domain-containing protein)
- glb-3 (Globin domain-containing protein)
- glb-30 (Globin domain-containing protein)
- glb-32 (Globin domain-containing protein)
- glb-33 (G-protein coupled receptors family 1 profile domain-containing protein)
- glb-4 (GLOBIN domain-containing protein)
- glb-5 (Globin domain-containing protein)
- glb-6 (Globin-like protein 6)
- glb-9 (Globin domain-containing protein;Globin-like protein 9)

Genes expressed here: enriched, WBPaper00029359 (329):
cap-1, vig-1, tceb-3, gana-1, sod-3, C32F10.8, rpt-3, mce-1, C27D8.4, acr-15, let-721, pmp-5, trhr-1, sup-12, unc-101, rpl-17, pdfr-1, zipt-17, ddr-2, F10E7.5, unc-119, tent-5, ldb-1, rbm-28, col-129,
cdh-4, gfat-1, W01A11.1, phy-2, cpna-2, ife-2, dgk-4, unc-43, tdo-2, ZK792.4, hmg-11, nhr-63, pak-2, rhr-1, lin-1, unc-10, ost-1, cyn-7, mrpl-40, W05H12.1, tsn-1, cbp-1, ceh-33, tin-44, vha-13,
ajm-1, let-19, alr-1, dis-3, gpa-10, F35D11.3, fbl-1, sft-4, rnf-145, F09G2.8, C05D11.5, F11F1.1, rpy-1, sfxn-1.5, erp-44.1, ipp-5, nstp-4, rpl-19, serp-1.1, hmg-1.2, F35A5.8, R07E5.7, atg-16.1, adk-1, vps-45,
copa-1, ccdc-149, rpl-38, kin-18, cwc-15, sdha-1, dsh-1, sta-1, tsg-101, Y75B7AR.1, ptb-1, bris-1, zag-1, sams-3, par-1, vha-12, T04B2.3, tmed-10, nnt-1, bet-1, pdhb-1, ndua-5, atn-1, got-1.2, adss-1,
lron-14, ttm-5, F19B6.1, T22C1.6, btbd-10, qua-1, folt-1, Y73E7A.3, haly-1, atf-6, srlf-1, tax-6, T09B4.8, tig-2, copb-1, pat-12, cerk-1, lim-8, asm-1, best-24, frl-1, vha-15, clp-9, unc-52, hsp-110,
uggt-1, unc-94, nhr-47, atp-1, vha-16, enol-1, mrpl-20, mgrn-1, rpsa-1, K04F10.2, cnnm-3, siah-1, gid-8, sti-1, nekl-3, flwr-1, nhr-41, mkk-4, twk-6, gpd-2, rgl-1, lgc-34, mrpl-16, T04A6.1, F20D6.11,
metl-1, tre-2, pkc-2, gid-1, ptl-1, ift-20, dlat-1, hpo-11, F52D10.2, rpl-23, mdt-8, C08B6.8, nas-25, dyn-1, tiar-1, fubl-1, amt-3, rtfo-1, cfim-1, Y54G2A.18, sqst-1, mrps-17, frm-4, C50D2.7, ags-3,
maea-1, rap-2, gpx-5, nhl-1, atp-2, hlh-1, unc-33, C17H11.6, ngp-1, dct-6, mvk-1, lrp-2, Y32H12A.1, grd-13, ida-1, unc-53, pccb-1, unc-78, pat-10, lgc-37, ceh-23, T09F3.2, plc-1, mksr-1, C03A3.2,
pat-3, unc-41, unc-26, xbx-1, larp-1, acl-8, phac-1, sma-2, pptr-2, ptr-19, nhr-226, Y69A2AR.18, W08F4.3, sir-2.2, epn-1, osm-1, vit-6, gspd-1, crim-1, Y47G6A.7, tre-3, cct-2, R53.4, kel-3, eif-3.L,
rbm-39, Y32H12A.8, cmk-1, lin-39, pkn-1, epc-1, myo-5, alh-6, pgm-1, grd-14, anp-1, add-1, kdin-1, eif-3.E, rps-23, idpp-12, nck-1, unc-98, kin-19, rab-6.2, nhr-183, rgef-1, mtl-1, gpc-1, snr-5,
F13B12.1, mrp-5, Y82E9BR.3, K09A9.6, bcat-1, trmt-10C.2, bltp-2, gsp-2, rpl-18A, exp-2, rpm-1, eif-3.H, C50D2.2, Y43F4A.1, xnp-1, gdh-1, rpl-32, tbc-10, Y73F4A.2, dyla-1, fhod-1, nath-10, vps-13A, nex-2, gck-2,
idha-1, rer-1, K10B3.1, stn-1, bbs-2, nhr-58, uig-1, csn-5, hel-1, clic-1, yop-1, lip-1, dnj-7, ccch-1, tpa-1, dnj-11, tbc-11, myo-2, ifc-2, hrg-13, kars-1, mec-4, sec-61.G, R07G3.8, egl-3,
F09E5.3, Y54G11A.7, pld-1, glna-2, F46H5.4, bec-1, slo-2, haf-7, paqr-2, idhb-1, F07B7.13, eif-3.B, sre-6, mtr-4, ketn-1, nol-6, Y59C2A.2, pcca-1, cul-3, tsp-8, lin-11, isp-1, pgp-2, semo-1, zipt-7.1,
mthf-1, atg-18, pqbp-1.1, nrd-1

Identifier: WBbt:0006769
Parent terms: is a Anatomy; part of somatic nervous system
